Structure: ABarpaapp
Species: Caenorhabditis elegans
Database: WormBase anatomy annotations
Description: embryonic cell
Identifier: WBbt:0006620
Parent terms: is a embryonic cell

Genes expressed here (4):
- hcp-3 (Histone H3-like centromeric protein hcp-3): uncertain, WBPaper00005281
- egl-18 (Putative transcription factor egl-18): WBPaper00004833
- elt-6 (Transcription factor elt-6): WBPaper00040986; WBPaper00004833
- hlh-2 (Helix-loop-helix protein hlh-2): WBPaper00002826

Genes expressed here: WBPaper00040986 (31):
alr-1 C25D7.10 cdc-5L ceh-21 ceh-41 dhhc-10 die-1 dpl-1 egl-27 egl-5 eor-1 lin-1 lin-13 madf-10 moe-3 myrf-2 nfyb-1 nhr-171 nhr-23 nhr-25 nhr-49 nhr-68 pbrm-1 R144.3 rbm-26
saeg-2 sma-9 sup-37 swsn-7 T22C8.3 tbx-8
